# postsynaptic actin cytoskeleton

Organism: Homo sapiens
Source: SynGO expert annotations, shown on human orthologs

Genes annotated directly (21):
- ACTN2 (actinin alpha 2): (Intact tissue, Cultured neurons, Antibody, Electron Microscopy, Confocal, Biochemical fractionation) PMID 9454847
- FAM107A (family with sequence similarity 107 member A): (Cultured neurons, Antibody, Confocal, Electron Microscopy) PMID 21969592
- SYNE1 (spectrin repeat containing nuclear envelope protein 1): (Cultured neurons, Non-neuronal tissue, RNAi / shRNA, Over-expression, Antibody, Confocal, Western blot) PMID 24191017
- PPP1R9A (protein phosphatase 1 regulatory subunit 9A): (Intact tissue, Over-expression, Confocal) PMID 15473970
- ACTN4 (actinin alpha 4): (Cultured neurons, Over-expression, Confocal) PMID 30123108; (Cultured neurons, Antibody, Confocal) PMID 25944910
- ACTB (actin beta): (Cultured neurons, Over-expression, Confocal) PMID 18341992
- ACTG1 (actin gamma 1): (Intact tissue, Antibody, Electron Microscopy) PMID 9875357
- DBN1 (drebrin 1): (Intact tissue, Cultured neurons, Antibody, Electron Microscopy, Confocal, Western blot, Biochemical fractionation, Protein-protein interaction) PMID 8929425
- CTTNBP2 (cortactin binding protein 2): (Intact tissue, Cultured neurons, Over-expression, Antibody, Confocal) PMID 22262902
- MYO5B (myosin VB): (Cultured neurons, Antibody, Confocal) PMID 18984164
- MYO9B (myosin IXB): (Cultured neurons, Over-expression, Confocal) PMID 30123108
- MYO6 (myosin VI): (Intact tissue, Cultured neurons, Genetic transformation, Antibody, Wide-field fluorescence, Western blot, Biochemical fractionation, IP + WB/MSMS) PMID 15657400
- KPTN (kaptin, actin binding protein): (Cultured neurons, Over-expression, Antibody, Confocal) PMID 24239382
- MYO5A (myosin VA): (Intact tissue, RNAi / shRNA, Over-expression, Microscopy, Electrophysiology, Biochemical fractionation, IP + WB/MSMS) PMID 18311135
- MYH10 (myosin heavy chain 10): (Cultured neurons, Over-expression, Confocal) PMID 30123108; (Intact tissue, Cultured neurons, Antibody, Electron Microscopy, Confocal) PMID 19889835
- ACTN1 (actinin alpha 1): (Non-neuronal tissue, Cell-free system, Cultured neurons, Over-expression, Antibody, Confocal, Y2H, IP + WB/MSMS) PMID 16190873
- ITSN1 (intersectin 1): (Cultured neurons, Antibody, Confocal) PMID 19258322
- FILIP1 (filamin A interacting protein 1): (Cultured neurons, Over-expression, Confocal) PMID 25220605
- CTTN (cortactin): (Intact tissue, Antibody, Electron Microscopy, Confocal) PMID 15548644; (Intact tissue, Cultured neurons, Antibody, Electron Microscopy, Confocal) PMID 15548644
- ITPKA (inositol-trisphosphate 3-kinase A): (Cultured neurons, RNAi / shRNA, Over-expression, Antibody, Confocal) PMID 19890013
- ABI2 (abl interactor 2): (Cultured neurons, Genetic transformation, Antibody, Confocal) PMID 15572692

Identifier: GO:0098871
Parent terms: under postsynaptic cytoskeleton
